Gene set: pseudohypoaldosteronism
Species: Homo sapiens
Database: Harmonizome dataset GeneRIF Biological Term Annotations
Set type: biological term
Association: gene-biological term associations from literature-supported statements describing functions of genes
Measurement: association by literature curation

Genes (11):
- SCNN1A (sodium channel epithelial 1 subunit alpha)
- WNK1 (WNK lysine deficient protein kinase 1)
- CUL3 (cullin 3)
- SCNN1G (sodium channel epithelial 1 subunit gamma)
- KLHL3 (kelch like family member 3)
- KCNJ1 (potassium inwardly rectifying channel subfamily J member 1)
- SCNN1B (sodium channel epithelial 1 subunit beta)
- WNK4 (WNK lysine deficient protein kinase 4)
- NR3C2 (nuclear receptor subfamily 3 group C member 2)
- SGK1 (serum/glucocorticoid regulated kinase 1)
- SLC12A3 (solute carrier family 12 member 3)
